Organism: Homo sapiens
Source: miEAA, miRTarBase mature

microRNAs (1):
- hsa-miR-335-5p

microRNA set: PRORY
